# GO0050912 detection of chemical stimulus involved in sensory perception of taste

Organism: Homo sapiens
Source: miEAA, miRWalk GO mature

microRNAs (2):
hsa-miR-142-3p, hsa-miR-26b-5p
